Organism: Danio rerio
Source: FishEnrichr library GO Biological Process 2018
Set type: genes annotated to a Gene Ontology biological process

Genes (15):
- afg3l2 (AFG3 like matrix AAA peptidase subunit 2)
- baxa (BCL2 associated X, apoptosis regulator a)
- baxb (BCL2 associated X, apoptosis regulator b)
- gdap1 (ganglioside induced differentiation associated protein 1)
- gdap1l1 (ganglioside induced differentiation associated protein 1 like 1)
- mfn1a (mitofusin 1a)
- mfn1b (mitofusin 1b)
- mfn2 (mitofusin 2)
- miga1 (mitoguardin 1)
- miga2 (mitoguardin 2)
- opa1 (OPA1 mitochondrial dynamin like GTPase)
- pld6 (phospholipase D family, member 6)
- si:ch1073-174d20
- usp30 (ubiquitin specific peptidase 30)
- zgc:153993 (zgc:153993)

Set: organelle fusion (GO:0048284)
